Armadillo repeat containing (ARMC)
Homo sapiens, HGNC gene groups

Armadillo repeat is the name of a characteristic, repetitive amino acid sequence found in β-catenin and many other proteins, like α-importin, plakoglobin,or adenomatous polyposis coli (APC). Its name derives from the historical name of the β-catenin gene in the fruitfly Drosophila: where they were first discovered. Armadillo repeats are approximately 40 amino acids long and proteins that contain them usually have many tandemly repeated copies. These tandem repeats usually fold together to form a single, rigid protein domain called the armadillo (ARM) domain. Because ARM domains can consist of a variable number of repeats, they are a good example of solenoid protein domains. The best characterized example of armadillo domains is found in β-catenin. β-catenin is a protein involved in linking cadherin cell adhesion proteins to the cytoskeleton, but the Armadillo repeat is found in a wide range of proteins with other functions. This type of protein domain is important in transducing WNT signals during embryonic development.

Identifier: HGNC group 409
Parent terms: subgroup of Armadillo like helical domain containing (ARMH)

Members (43):
ANKAR, APC, APC2, ARMC1, ARMC10, ARMC12, ARMC2, ARMC3, ARMC5, ARMC6, ARMC7, ARMC8, ARMC9, ARMCX1, ARMCX2, ARMCX3, ARMCX4, ARMCX5, ARMCX6, ARVCF, CTNNB1, CTNND1, CTNND2, GPRASP1, GPRASP2,
GPRASP3, JUP, KPNA1, KPNA2, KPNA3, KPNA4, KPNA5, KPNA6, KPNA7, KPNB1, ODAD2, PKP1, PKP2, PKP3, PKP4, RAP1GDS1, SPAG6, THADA
